# heme catabolic process

Organism: Rattus norvegicus
Source: Gene Ontology annotations
Aspect: biological process
Evidence codes: IBA biological aspect of ancestor; IDA direct assay; IEA electronic annotation; ISO sequence orthology

The chemical reactions and pathways resulting in the breakdown of heme, any compound of iron complexed in a porphyrin (tetrapyrrole) ring.

Genes annotated directly (6):
- Abcc2 (ATP binding cassette subfamily C member 2): involved in, ISO
- Blvra (biliverdin reductase A): involved in, IEA; ISO
- Blvrb (biliverdin reductase B): involved in, ISO
- Hmox1 (heme oxygenase 1): acts upstream of or within, ISO | involved in, IDA PMID:15226268; IBA; ISO
- Hmox2 (heme oxygenase 2): involved in, IBA
- Ugt1a1 (UDP glucuronosyltransferase family 1 member A1): involved in, ISO

Identifier: GO:0042167
Synonyms: haem catabolic process; haem catabolism; heme breakdown; heme catabolism; heme degradation
Parent terms: is a porphyrin-containing compound catabolic process; is a heme metabolic process; is a pigment catabolic process
